Gene set: TTBK1
Species: Homo sapiens
Database: Harmonizome dataset Pathway Commons Protein-Protein Interactions
Description: tau tubulin kinase 1.  (NCBI Entrez Gene Database, 84630)
Link: http://www.ncbi.nlm.nih.gov/gene/84630
Set type: interacting protein
Association: protein-protein associations from low-throughput or high-throughput protein-protein interaction data
Measurement: association by data aggregation

Genes (9):
- CDK5R1 (cyclin dependent kinase 5 regulatory subunit 1)
- CSN1S1 (casein alpha s1)
- GABARAPL2 (GABA type A receptor associated protein like 2)
- HEATR1 (HEAT repeat containing 1)
- MAP2 (microtubule associated protein 2)
- MAPT (microtubule associated protein tau)
- NUP205 (nucleoporin 205)
- TTBK2 (tau tubulin kinase 2)
- TUBB (tubulin beta class I)
